positive regulation of polyamine transmembrane transport
Bos taurus, Gene Ontology annotations

Any process that activates or increases the frequency, rate or extent of polyamine transmembrane transport.

Identifier: GO:1902269
Synonyms: up regulation of polyamine transmembrane transport; up-regulation of polyamine transmembrane transport; upregulation of polyamine transmembrane transport
Parent terms: is a positive regulation of transmembrane transport; is a regulation of polyamine transmembrane transport
Regulates: positively regulates polyamine transmembrane transport
Aspect: biological process
Evidence codes: IBA biological aspect of ancestor

Genes annotated directly (2):
- AZIN2 (antizyme inhibitor 2): involved in, IBA
- F1MXF0: involved in, IBA
